# 16247483-Table1

Organism: Homo sapiens
Source: Harmonizome dataset GeneSigDB Published Gene Signatures
Set type: PubMedID
Association: gene-PubMedID associations by PubMedID of publication reporting gene signature
Measurement: association by data aggregation

Genes (48):
S100A8, ACTN3, COX6A2, S100A3, GSTA4, ECM1, PLXNB2, TNNT3, SAA3P, LTF, TLCD3A, DROSHA, CA3, MYH4, PLET1, COL18A1, S100A9, SERPIND1, CCND1, GLRX, CKM, PCDH12, SPRR2D, KRT13, FABP5,
COTL1, AFF1, USP25, SCAND1, GSTO1, SCD, ATP2A1, KLK9, COL1A2, MYL11, IGFBP5, SNX7, FAM110D, ALB, TNNI2, KRT16, RHOG, SLPI, CFD, MYH2, TNNC2, MYH8, MYH1

Study: PMID:16247483
Link: http://genesigdb.org/genesigdb/signaturedetail.jsp?signatureId=16247483-Table1
